Organism: Caenorhabditis elegans
Source: WormEnrichr library Coexpression Predicted GO Molecular Function 2018
Set type: genes predicted for the term from their co-expression with genes already linked to it

Genes (200):
aars-2, alkb-8, ama-1, ani-1, apc-1, apc-17, arid-1, athp-2, atl-1, atm-1, bmk-1, cars-1, cdc-48.1, cdc-48.2, cdk-2, ced-3, cept-2, cgh-1, chs-1, cku-70, clk-2, cmtr-1, cpb-3, cpsf-1, cra-1,
csr-1, cua-1, cul-3, cye-1, cyh-1, cyk-3, dcr-1, depd-5, dhc-1, dhhc-8, dis-3, disl-2, dna-2, dog-1, drp-1, ears-1, eel-1, egl-45, ego-1, eif-3.B, eif-3.C, elpc-1, emb-4, fbf-2, fcd-2,
gcn-2, gla-3, gld-1, gld-4, glh-1, glh-2, glh-3, glp-1, gmps-1, gop-1, gpa-16, hex-3, him-1, him-6, hira-1, hsp-1, hsp-90, iars-1, iars-2, icp-1, ife-3, imb-2, imb-3, K02F3.12, K04C2.2,
K12D12.5, kca-1, kin-4, klp-18, klp-19, larp-1, let-363, let-716, lex-1, lin-41, luc-7L3, marc-6, math-33, mdt-17, met-2, mog-7, mre-11, mrp-4, mrp-7, msh-2, msh-5, msh-6, mut-7, nmy-2, npp-10,
npp-14, npp-7, npp-9, nsun-2, nte-1, ocrl-1, par-3, par-4, parg-1, parp-1, perm-1, phka-1, pifk-1A, pik-1, pod-1, pold-1, pole-1, polq-1, ppw-1, prde-1, prg-1, prp-8, psme-4, ptc-1, puf-8,
qns-1, R06F6.8, rad-50, rcor-1, rde-1, rga-3, rga-4, rgr-1, rha-1, rme-2, rnp-8, rpb-2, rpc-1, rpn-1, rpn-2, rpoa-2, rrf-3, rtel-1, sart-3, scc-1, scc-3, sdha-2, sel-5, sep-1, sftb-1,
sin-3, sinh-1, skih-2, smgl-2, ssl-1, such-1, T05H10.1, T16G12.6, taf-1, taf-2, taf-6.2, tars-1, tat-3, tbc-2, tbcd-1, tcer-1, thoc-2, thum-1, tim-1, toe-1, trr-1, uba-1, uba-2, ubr-1, ubr-4,
ufd-3, usp28, vbh-1, vha-7, vps-35, vps-54, W06E11.1, wago-1, wee-1.3, wrn-1, xpb-1, xpc-1, xpd-1, xpf-1, xpo-3, Y48C3A.20, Y54E10A.11, Y54E2A.4, Y57A10A.31, ythc-2, zfr-1, znfx-1, zyg-12, zyg-8, zyg-9

Gene list: RNA-dependent ATPase activity (GO:0008186)
